Organism: Canis lupus familiaris
Source: Gene Ontology annotations
Aspect: biological process
Evidence codes: IBA biological aspect of ancestor; IEA electronic annotation

Genes annotated directly (1):
- FBXO45 (F-box protein 45): involved in, IBA; IEA

GO term: synapse assembly involved in innervation
The assembly of a synapse within a target tissue in which a nerve is invading.
Identifier: GO:0060386
Synonyms: synapse biogenesis involved in innervation; synaptogenesis involved in innervation
Parent terms: is a synapse assembly; part of innervation
